GO term: mRNA export from nucleus
Species: Candida parapsilosis CDC317
Database: Gene Ontology annotations
Description: The directed movement of mRNA from the nucleus to the cytoplasm.
Identifier: GO:0006406
Synonyms: mRNA export from cell nucleus; mRNA export out of nucleus; mRNA transport from nucleus to cytoplasm; mRNA-nucleus export
Parent terms: is a RNA export from nucleus; is a mRNA transport; part of gene expression
Child terms with annotated genes: poly(A)+ mRNA export from nucleus (6)
Aspect: biological process
Evidence codes: IEA electronic annotation

Genes annotated directly: acts upstream of or within, IEA (5):
- GCR3 (Gcr3p)
- GLE2 (RNA export factor)
- NUP188 (Nup188p)
- CPAR2_303340 (uncharacterized protein)
- CPAR2_808780 (uncharacterized protein)

Further genes annotated to more specific terms (6):
CPAR2_100660, CPAR2_206740, CPAR2_213910, CPAR2_404400, ELF1, NUP84
